neurodevelopmental disorder with brain abnormalities, poor growth, and dysmorphic facies
Mus musculus, Alliance of Genome Resources disease annotations

An autosomal recessive intellectual developmental disorder that is characterized by global developmental delay with delayed walking, impaired intellectual development, and speech delay apparent from infancy or early childhood and that has material basis in homozygous mutation in the ADAT3 gene on chromosome 19p13.

Identifier: DOID:0081099
Synonyms: ADAT3-RELATED CONDITION; INTELLECTUAL DISABILITY-STRABISMUS SYNDROME; Mental Retardation, Autosomal Recessive 36; MRT36
Parent terms: is a autosomal recessive intellectual developmental disorder
Evidence codes: IEA electronic annotation

Associated genes (1):
- Adat3 (adenosine deaminase, tRNA-specific 3): implicated via orthology, IEA based on ADAT3 (Hsa)
